Organism: Gallus gallus
Source: Gene Ontology annotations
Aspect: biological process
Evidence codes: IEA electronic annotation

Genes annotated directly (3):
- GDNF (glial cell derived neurotrophic factor): involved in, IEA
- SALL1 (spalt like transcription factor 1): involved in, IEA
- GREM1 (gremlin 1, DAN family BMP antagonist): involved in, IEA

Further genes annotated to more specific terms (1):
SMO

GO term: mesenchymal to epithelial transition involved in metanephros morphogenesis
A transition where a mesenchymal cell establishes apical/basolateral polarity,forms intercellular adhesive junctions, synthesizes basement membrane components and becomes an epithelial cell that will contribute to the shaping of the metanephros.
Identifier: GO:0003337
Parent terms: is a epithelial cell differentiation involved in kidney development; is a mesenchymal to epithelial transition; part of metanephric renal vesicle morphogenesis
Child terms with annotated genes: mesenchymal to epithelial transition involved in metanephric renal vesicle formation (1)
